Organism: Homo sapiens
Source: miEAA, NPInter precursor

microRNAs (8):
- hsa-mir-98
- hsa-mir-421
- hsa-mir-6766
- hsa-mir-29c
- hsa-mir-107
- hsa-mir-196a-2
- hsa-mir-32
- hsa-mir-150

microRNA set: NONHSAG041718
